microRNA set: RP11-598P20.3
Species: Homo sapiens
Database: miEAA, NPInter mature

microRNAs (9):
hsa-miR-103a-2-5p, hsa-miR-129-5p, hsa-miR-181b-3p, hsa-miR-33a-3p, hsa-miR-33b-3p, hsa-miR-371a-3p, hsa-miR-424-5p, hsa-miR-4262, hsa-miR-543
